cardiac cell development (GO:0055006)
Mus musculus, miEAA, GO Annotations indirect mature

microRNAs (5):
mmu-miR-370-3p, mmu-miR-15a-5p, mmu-miR-188-5p, mmu-miR-666-3p, mmu-miR-99b-5p
